Compounds and their targets, Probes & Drugs
Organism: Homo sapiens

GW842166: CNR2 (agonist; biochemical pActivity 7.2; cellular pActivity 6.42; drug target)
LY2828360: CNR2 (agonist; biochemical pActivity 7.54; cellular pActivity 7.37; drug target)
Cannabinor: CNR2 (agonist; biochemical pActivity 7.78; drug target); CNR1 (biochemical pActivity 6.48)
L-759,656: CNR2 (agonist; biochemical pActivity 7.8); CNR1 (biochemical pActivity 5.31)
L-759,633: CNR2 (agonist; biochemical pActivity 7.95); CNR1 (biochemical pActivity 4.8)
AM7499: CNR2 (agonist; biochemical pActivity 8.51; cellular pActivity 9.02); CNR1 (agonist; biochemical pActivity 8.62; cellular pActivity 8.6)
WIN 55212-2: CNR2 (agonist; biochemical pActivity 8.55); CNR1 (agonist; biochemical pActivity 7.85)
TEDALINAB: CNR2 (agonist; biochemical pActivity 8.57; drug target); CNR1 (biochemical pActivity 6.04)
vicasinabin: CNR2 (agonist; biochemical pActivity 8.85)
Ec2la: CNR2 (allosteric modulator; biochemical pActivity 7.72; cellular pActivity 8.09)
ibipinabant: CNR2 (antagonist; biochemical pActivity 5.1; cellular pActivity 5.41); CNR1 (antagonist; biochemical pActivity 8.11; cellular pActivity 8.25; drug target)
PD091367: CNR2 (biochemical pActivity 4.63); CNR1 (biochemical pActivity 8.33; cellular pActivity 7.6)
VER-156085: CNR2 (biochemical pActivity 4.96); CNR1 (biochemical pActivity 8.15); FAAH (biochemical pActivity 4.38)
PD186907: CNR2 (biochemical pActivity 4.96; cellular pActivity 7.0); CNR1 (biochemical pActivity 6.66; cellular pActivity 6.7)
Diphenyl purine derivative 1: CNR2 (biochemical pActivity 4.97; cellular pActivity 4.97); CNR1 (biochemical pActivity 6.74; cellular pActivity 6.74)
WX2-43: CNR2 (biochemical pActivity 5.17)
PD091361: CNR2 (biochemical pActivity 5.17); CNR1 (biochemical pActivity 8.33; cellular pActivity 7.96)
PD186969: CNR2 (biochemical pActivity 5.25); CNR1 (biochemical pActivity 7.47)
PD178183: CNR2 (biochemical pActivity 5.29); CNR1 (biochemical pActivity 5.62)
JWH-294: CNR2 (biochemical pActivity 5.4)
JWH-295: CNR2 (biochemical pActivity 5.42)
JWH-207: CNR2 (biochemical pActivity 5.43); CNR1 (biochemical pActivity 5.8)
PD092094: CNR2 (biochemical pActivity 5.4; cellular pActivity 5.36); CNR1 (cellular pActivity 5.68)
PD092154: CNR2 (biochemical pActivity 5.4; cellular pActivity 5.36); CNR1 (cellular pActivity 6.42)
PD092104: CNR2 (biochemical pActivity 5.4; cellular pActivity 5.36); CNR1 (cellular pActivity 6.83)
PD092096: CNR2 (biochemical pActivity 5.4; cellular pActivity 5.36); CNR1 (cellular pActivity 7.34)
PD092130: CNR2 (biochemical pActivity 5.4; cellular pActivity 5.36); CNR1 (cellular pActivity 7.42)
PD217251: CNR2 (biochemical pActivity 5.54)
(E)-N-(4-methoxyphenyl)undec-2-enamide: CNR2 (biochemical pActivity 5.6); CNR1 (biochemical pActivity 5.31)
PD182729: CNR2 (biochemical pActivity 5.61); CNR1 (biochemical pActivity 6.84)
Diphenyl purine derivative 3: CNR2 (biochemical pActivity 5.63; cellular pActivity 5.63); CNR1 (biochemical pActivity 8.71; cellular pActivity 8.71)
PMID26161824-Compound-68: CNR2 (biochemical pActivity 5.65); CNR1 (biochemical pActivity 7.34)
PD181555: CNR2 (biochemical pActivity 5.67)
JWH-296: CNR2 (biochemical pActivity 5.69)
PD091068: CNR2 (biochemical pActivity 5.72; cellular pActivity 5.72); CNR1 (biochemical pActivity 5.89; cellular pActivity 5.89)
cannabidiol-dimethylheptyl (-)-CBD-DMH: CNR2 (biochemical pActivity 5.75)
R-2 Methanandamide: CNR2 (biochemical pActivity 5.75); CNR1 (biochemical pActivity 6.89)
PD091363: CNR2 (biochemical pActivity 5.75); CNR1 (biochemical pActivity 8.6; cellular pActivity 8.01)
PD182730: CNR2 (biochemical pActivity 5.76); CNR1 (biochemical pActivity 8.14)
PD182733: CNR2 (biochemical pActivity 5.78); CNR1 (biochemical pActivity 7.78); KCNH2 (biochemical pActivity 7.4)
